Phylloscopus humei: curated Gene Ontology annotations
Source: UniProt-GOA
Evidence codes: ISS sequence or structural similarity

absorption of visible light (biological process, GO:0016038)
- SWS2 (G-protein coupled receptors family 1 profile domain-containing protein): involved in, ISS
